Gene list: GOBP_POSITIVE_REGULATION_OF_LYMPHOCYTE_ACTIVATION
Species: Homo sapiens
Database: MSigDB 2026.2.Hs, GO biological process
Description: positive regulation of lymphocyte activation
Exact source: GO:0051251

Members (287):
ABL1, ABL2, ACTB, ACTL6A, ACTL6B, ADAM8, AGER, AIF1, AKIRIN2, AKT1, AMBRA1, ANXA1, AP3B1, ARID1A, ARID1B, ARID2, AXL, B2M, BCL2, BCL6, BMI1, BRD2, BRD4, BRD7, BTK,
CARD11, CAV1, CBFB, CCDC88B, CCL19, CCL2, CCL21, CCL5, CCR2, CCR7, CD160, CD1D, CD209, CD24, CD27, CD274, CD276, CD28, CD320, CD38, CD3E, CD4, CD40LG, CD46, CD47,
CD5, CD55, CD6, CD70, CD74, CD80, CD81, CD86, CHRNB2, CLCF1, CLEC7A, CLECL1, CR1, CSK, CYRIB, DDRGK1, DOCK8, DPP4, DUSP10, EBI3, EP300, EPHB2, EPO, FADD, FBXO38,
FCGR3A, FCHO1, FCRL3, FGF10, FLOT2, FLT3LG, FOXO3, FOXP3, FYN, GAS6, GATA3, GLI2, GLI3, GPR183, GPR65, HAVCR2, HHLA2, HLA-A, HLA-DMA, HLA-DMB, HLA-DOA, HLA-DOB, HLA-DPA1, HLA-DPB1, HLA-DQA1,
HLA-DQA2, HLA-DQB1, HLA-DQB2, HLA-DRA, HLA-DRB1, HLA-DRB3, HLA-DRB4, HLA-DRB5, HLA-E, HLA-G, HMCES, HMGB1, HSPD1, HSPH1, ICOS, ICOSLG, IGF1, IGF2, IGFBP2, IHH, IL10, IL12A, IL12B, IL12RB1, IL12RB2,
IL13, IL15, IL18, IL1A, IL1B, IL2, IL21, IL23A, IL23R, IL2RA, IL2RG, IL36B, IL4, IL4I1, IL5, IL6, IL6ST, IL7, IL7R, INPP5D, IRS2, JAK2, KAT5, KLHL22, KLHL25,
KLRC4-KLRK1, KLRK1, KMT5B, KMT5C, LCK, LEF1, LEP, LGALS9, LILRB2, LILRB4, LYN, MAD2L2, MALT1, MAP3K8, MDK, MEF2C, MIF, MIR130A, MIR21, MIR30B, MLH1, MMP14, MPL, MSH2, MTOR,
NCK1, NCK2, NCKAP1L, NFATC2, NFKBID, NFKBIZ, NKAP, NLRP3, NOD2, NR5A2, OPA1, PAXIP1, PBRM1, PCID2, PCK1, PDPK1, PHF10, PIK3CD, PIK3R6, PMS2, PNP, PPP3CA, PRKAA1, PRKCQ, PRKCZ,
PRKDC, PRLR, PTPN11, PTPN6, PTPRC, PYCARD, RAG1, RARA, RASAL3, RASGRP1, RHOA, RHOH, RIF1, RUNX1, RUNX3, SART1, SASH3, SH3KBP1, SHH, SHLD1, SHLD2, SHLD3, SIRPA, SIRPB1, SIRPG,
SLAMF1, SLC7A1, SMARCA2, SMARCA4, SMARCB1, SMARCC1, SMARCC2, SMARCD1, SMARCD2, SMARCD3, SMARCE1, SOCS1, SOCS5, SOX12, SOX13, SOX4, SPI1, SRC, SYK, TAC1, TACR1, TCF3, TESPA1, TFRC, TGFB1,
TGFBR2, THY1, TIRAP, TLR9, TMIGD2, TNFRSF13C, TNFRSF14, TNFRSF4, TNFSF11, TNFSF13, TNFSF13B, TNFSF14, TNFSF4, TNFSF9, TNIP2, TP53BP1, TRAF6, TYK2, TYROBP, VAV1, VAV3, VCAM1, VNN1, VSIR, XBP1,
XCL1, XRCC6, YES1, YWHAG, ZAP70, ZBTB1, ZBTB16, ZBTB7B, ZMIZ1, ZNF335, ZP3, ZP4
